Pongo abelii: curated Gene Ontology annotations (part 10 of 20)
Source: UniProt-GOA
Evidence codes: IC inferred by curator; IDA direct assay; ISS sequence or structural similarity; NAS non-traceable author statement; ND no data

response to tumor necrosis factor (biological process, GO:0034612)
- CHI3L1: involved in, ISS

response to unfolded protein (biological process, GO:0006986)
- TRAM1: involved in, ISS

response to virus (biological process, GO:0009615)
- RSAD2: involved in, ISS

response to wounding (biological process, GO:0009611)
- TGFB2: involved in, ISS
- TGFB1: involved in, ISS

reticulophagy (biological process, GO:0061709)
- UFM1: involved in, ISS
- UBA5: involved in, ISS

retina homeostasis (biological process, GO:0001895)
- POC1B: involved in, ISS
- CCDC66: involved in, ISS

retina layer formation (biological process, GO:0010842)
- TSPAN12: involved in, ISS

retinal cone cell development (biological process, GO:0046549)
- DKFZp459C1015: involved in, ISS

retinal metabolic process (biological process, GO:0042574)
- AKR1C3: involved in, ISS

retinoic acid receptor signaling pathway (biological process, GO:0048384)
- SNW1: involved in, ISS
- ACTN4: involved in, ISS

retinol metabolic process (biological process, GO:0042572)
- CYP1A2: involved in, ISS

retinol transport (biological process, GO:0034633)
- STRA6: involved in, ISS

retrograde protein transport, ER to cytosol (biological process, GO:0030970)
- DERL2: involved in, ISS

retrograde transport, endosome to Golgi (biological process, GO:0042147)
- VPS53: involved in, ISS
- RAB29: involved in, ISS
- SNX6: involved in, ISS
- PREPL: involved in, ISS
- SNX2: involved in, ISS
- Washc2: involved in, ISS
- SNX1: involved in, ISS
- STX6: involved in, ISS

retrograde vesicle-mediated transport, Golgi to endoplasmic reticulum (biological process, GO:0006890)
- DKFZp469B0824: involved in, ISS
- COPB2 (Coatomer subunit beta'): involved in, ISS
- TMED10: involved in, ISS
- ARFGAP2: involved in, ISS
- PITPNB (Phosphatidylinositol transfer protein beta isoform): involved in, ISS
- RAB6A: involved in, ISS
- ARFGAP3: involved in, ISS

ribonucleoside diphosphate biosynthetic process (biological process, GO:0009188)
- AK4: involved in, ISS

ribonucleoside diphosphate catabolic process (biological process, GO:0009191)
- NUDT5: involved in, ISS

ribosomal small subunit biogenesis (biological process, GO:0042274)
- RPS24 (Small ribosomal subunit protein eS24): involved in, ISS
- RPS27: involved in, ISS
- FCF1 (rRNA-processing protein FCF1 homolog): involved in, ISS
- PWP2 (Periodic tryptophan protein 2 homolog): involved in, ISS
- RPS15A (Small ribosomal subunit protein uS8): involved in, ISS
- IMP4 (U3 small nucleolar ribonucleoprotein protein IMP4): involved in, ISS
- NOP56 (Nucleolar protein 56): involved in, ISS
- RPS19 (Small ribosomal subunit protein eS19): involved in, ISS
- RRP7A: involved in, ISS
- UTP15 (U3 small nucleolar RNA-associated protein 15 homolog): involved in, ISS

ribosome biogenesis (biological process, GO:0042254)
- LTV1 (Protein LTV1 homolog): involved in, ISS
- RRP7A: involved in, ISS

ribosome disassembly (biological process, GO:0032790)
- HBS1L: involved in, ISS
- PELO: involved in, ISS
- GFM2: involved in, ISS
- CDK5RAP3: involved in, ISS
- UFSP2: involved in, ISS

ribosome-associated ubiquitin-dependent protein catabolic process (biological process, GO:1990116)
- ZNF574: involved in, ISS

ripoptosome assembly (biological process, GO:0097343)
- RIPK1: involved in, ISS

roof of mouth development (biological process, GO:0060021)
- SUMO1: involved in, ISS

salivary gland morphogenesis (biological process, GO:0007435)
- TGFB2: involved in, ISS
- TGFB3: involved in, ISS
- TGFB1: involved in, ISS

secondary heart field specification (biological process, GO:0003139)
- MEF2C: involved in, ISS

secondary palate development (biological process, GO:0062009)
- LRRC32: involved in, ISS

segment specification (biological process, GO:0007379)
- MTF2: involved in, ISS

selenocysteine incorporation (biological process, GO:0001514)
- SEPSECS: involved in, ISS
- SARS1: involved in, ISS

self proteolysis (biological process, GO:0097264)
- CAPN1: involved in, ISS

semaphorin-plexin signaling pathway (biological process, GO:0071526)
- MET: involved in, ISS

sensory perception of pain (biological process, GO:0019233)
- CCL2: involved in, ISS
- MME: involved in, ISS

sensory perception of smell (biological process, GO:0007608)
- SYT10: involved in, ISS

sensory perception of sound (biological process, GO:0007605)
- EPS8L2 (Epidermal growth factor receptor kinase substrate 8-like protein 2): involved in, ISS

serine import into mitochondrion (biological process, GO:0140300)
- SFXN3: involved in, ISS

seryl-tRNA aminoacylation (biological process, GO:0006434)
- SARS1: involved in, ISS

signal transduction (biological process, GO:0007165)
- PEX11B: involved in, ISS
- DKFZp469B2218: involved in, ISS
- TGFB2: involved in, ISS
- YWHAZ: involved in, ISS
- JAK2: involved in, ISS

signal transduction in response to DNA damage (biological process, GO:0042770)
- CEP63: involved in, ISS

signaling (biological process, GO:0023052)
- TGFB2: involved in, ISS

silver ion transmembrane transport (biological process, GO:1902601)
- SLC31A1: involved in, ISS

sinoatrial valve morphogenesis (biological process, GO:0003185)
- MEF2C: involved in, ISS

sister chromatid cohesion (biological process, GO:0007062)
- KIF22: involved in, ISS

skeletal muscle fiber development (biological process, GO:0048741)
- CAV2: involved in, ISS

skeletal muscle organ development (biological process, GO:0060538)
- FMR1: involved in, ISS

skeletal muscle satellite cell migration (biological process, GO:1902766)
- RHOC: involved in, ISS
- RHOA: involved in, ISS

skeletal muscle tissue development (biological process, GO:0007519)
- MEF2C: involved in, ISS

skin epidermis development (biological process, GO:0098773)
- SLC39A7: involved in, ISS

small GTPase-mediated signal transduction (biological process, GO:0007264)
- NUCB1 (Nucleobindin-1): involved in, ISS
- ARL3: involved in, ISS

smooth endoplasmic reticulum calcium ion homeostasis (biological process, GO:0051563)
- DMTN: involved in, ISS

smooth muscle cell differentiation (biological process, GO:0051145)
- MEF2C: involved in, ISS

smooth muscle cell migration (biological process, GO:0014909)
- AAMP: involved in, ISS

smooth muscle cell proliferation (biological process, GO:0048659)
- NAA35: involved in, ISS

smoothened signaling pathway (biological process, GO:0007224)
- TMEM231: involved in, ISS
- SEPTIN2: involved in, ISS
- STK36: involved in, ISS

snRNA 3'-end processing (biological process, GO:0034472)
- INTS11: involved in, ISS
- TOE1 (Target of EGR1 protein 1): involved in, ISS

snRNA import into nucleus (biological process, GO:0061015)
- RAN: involved in, ISS

snRNA transcription (biological process, GO:0009301)
- RPAP2: involved in, ISS

sodium ion homeostasis (biological process, GO:0055078)
- SLC9B2: involved in, ISS
- DKFZp469M2229: involved in, ISS

sodium ion transmembrane transport (biological process, GO:0035725)
- KCNK1: involved in, ISS

sodium ion transport (biological process, GO:0006814)
- DKFZp469O1635: involved in, ISS
- SLC38A7: involved in, ISS

somatic hypermutation of immunoglobulin genes (biological process, GO:0016446)
- HMCES: involved in, ISS
- REV1 (Translesion synthesis protein REV1): involved in, ISS

sperm DNA condensation (biological process, GO:0035092)
- RNF8: involved in, ISS

sperm capacitation (biological process, GO:0048240)
- CFTR: involved in, ISS

sperm flagellum assembly (biological process, GO:0120316)
- CCDC181: involved in, ISS

sperm mitochondrial sheath assembly (biological process, GO:0120317)
- VDAC3 (Non-selective voltage-gated ion channel VDAC3): involved in, ISS
- KLC3 (Kinesin light chain 3): involved in, ISS

spermatid development (biological process, GO:0007286)
- CCDC181: involved in, ISS
- RFX2: involved in, ISS
- YTHDC2: involved in, ISS
- KLC3: involved in, ISS
- KAT5: involved in, ISS

spermatid differentiation (biological process, GO:0048515)
- RHBDD1: involved in, ISS
- SEPTIN4: involved in, ISS

spermatogenesis (biological process, GO:0007283)
- VDAC3: involved in, ISS
- TDRD7: involved in, ISS
- ZDHHC5: involved in, ISS
- METTL14: involved in, ISS
- PAFAH1B2 (Platelet-activating factor acetylhydrolase IB subunit alpha2): involved in, ISS
- PUM1: involved in, ISS
- ASZ1: involved in, ISS
- BMAL1: involved in, ISS
- KLC3: involved in, ISS
- CLOCK: involved in, ISS
- DKFZp468I1913: involved in, ISS PMID:11092811

spermidine transport (biological process, GO:0015848)
- SLC22A2: involved in, ISS

sphingolipid biosynthetic process (biological process, GO:0030148)
- HACD2: involved in, ISS

sphingolipid catabolic process (biological process, GO:0030149)
- SGPL1: involved in, ISS

sphingolipid metabolic process (biological process, GO:0006665)
- SPTLC1: involved in, ISS

spinal cord oligodendrocyte cell differentiation (biological process, GO:0021529)
- SOX6: involved in, ISS

spindle assembly (biological process, GO:0051225)
- CEP63: involved in, ISS
- HAUS2: involved in, ISS

spleen development (biological process, GO:0048536)
- RIPK3: involved in, ISS
- FADD: involved in, ISS

spliceosomal complex assembly (biological process, GO:0000245)
- RSRP1 (Arginine/serine-rich protein 1): involved in, ISS
- USP39: involved in, ISS

spliceosomal complex disassembly (biological process, GO:0000390)
- TFIP11 (Tuftelin-interacting protein 11): involved in, ISS

spliceosomal snRNP assembly (biological process, GO:0000387)
- CLNS1A (Methylosome subunit pICln): involved in, ISS
- PRMT5: involved in, ISS
- PRP4K: involved in, ISS
- SART3: involved in, ISS
- SMN1: involved in, ISS

spliceosomal tri-snRNP complex assembly (biological process, GO:0000244)
- PRP4K: involved in, ISS
- SART3: involved in, ISS
- PRPF3: involved in, ISS
- USP4: involved in, ISS
- PRPF6: involved in, ISS

spontaneous synaptic transmission (biological process, GO:0098814)
- NSG1: involved in, ISS

sprouting angiogenesis (biological process, GO:0002040)
- JMJD6: involved in, ISS
- LOXL2: involved in, ISS

stem cell differentiation (biological process, GO:0048863)
- GPM6A: involved in, ISS
- PUM1: involved in, ISS
- MTF2: involved in, ISS

stem cell population maintenance (biological process, GO:0019827)
- METTL14: involved in, ISS
- RTF1: involved in, ISS
- LEO1: involved in, ISS
- MTF2: involved in, ISS

steroid metabolic process (biological process, GO:0008202)
- SLC22A24 (Steroid transmembrane transporter SLC22A24): involved in, ISS
- DHRS4: involved in, ISS

sterol transmembrane transport (biological process, GO:0035382)
- SLC22A24: involved in, ISS

stress fiber assembly (biological process, GO:0043149)
- FAM171A1: involved in, ISS
- TNFAIP1: involved in, ISS
- RHOA: involved in, ISS

stress-activated MAPK cascade (biological process, GO:0051403)
- MAP3K13: involved in, ISS

substance P catabolic process (biological process, GO:0010814)
- MME: involved in, ISS

substrate adhesion-dependent cell spreading (biological process, GO:0034446)
- RHOA: involved in, ISS

substrate-dependent cell migration, cell extension (biological process, GO:0006930)
- SHTN1: involved in, ISS

succinate metabolic process (biological process, GO:0006105)
- SDHA: involved in, ISS

succinyl-CoA metabolic process (biological process, GO:0006104)
- OGDH: involved in, ISS

surfactant secretion (biological process, GO:0160069)
- TMEM63A: involved in, ISS

synapse assembly (biological process, GO:0007416)
- GPM6A: involved in, ISS
- FLRT3: involved in, ISS
- FARP1: involved in, ISS

synaptic vesicle clustering (biological process, GO:0097091)
- CDH2: involved in, ISS

synaptic vesicle endocytosis (biological process, GO:0048488)
- Pacsin1: involved in, ISS
- CANX: involved in, ISS

synaptic vesicle exocytosis (biological process, GO:0016079)
- SYT10: NOT involved in, ISS

synaptic vesicle fusion to presynaptic active zone membrane (biological process, GO:0031629)
- PRRT2: involved in, ISS

synaptic vesicle membrane organization (biological process, GO:0048499)
- SYNGR1: involved in, ISS

synaptic vesicle transport (biological process, GO:0048489)
- TMEM230 (Transmembrane protein 230): involved in, ISS

tRNA 3'-end processing (biological process, GO:0042780)
- PTCD1 (Pentatricopeptide repeat-containing protein 1, mitochondrial): involved in, ISS

tRNA 5'-leader removal (biological process, GO:0001682)
- POP4 (Ribonuclease P protein subunit p29): involved in, ISS
- RPP14 (Ribonuclease P protein subunit p14): involved in, ISS

tRNA aminoacylation for protein translation (biological process, GO:0006418)
- GARS1: involved in, ISS

tRNA methylation (biological process, GO:0030488)
- BCDIN3D: involved in, ISS

tRNA modification (biological process, GO:0006400)
- AARS1: involved in, ISS
- DTWD1 (tRNA-uridine aminocarboxypropyltransferase 1): involved in, ISS

tRNA splicing, via endonucleolytic cleavage and ligation (biological process, GO:0006388)
- RTRAF: involved in, ISS
- DDX1: involved in, ISS

tRNA wobble base 5-methoxycarbonylmethyl-2-thiouridinylation (biological process, GO:0002926)
- DPH3: involved in, ISS

tail-anchored membrane protein insertion into ER membrane (biological process, GO:0071816)
- GET1: involved in, ISS
- EMC4: involved in, ISS
- EMC1: involved in, ISS
- EMC3: involved in, ISS
- MMGT1: involved in, ISS
- UBL4A (Ubiquitin-like protein 4A): involved in, ISS
- EMC2: involved in, ISS

taurine metabolic process (biological process, GO:0019530)
- PTER: involved in, ISS

telomere maintenance (biological process, GO:0000723)
- NBN: involved in, ISS
- RTEL1: involved in, ISS
- ZNF365: involved in, ISS
- RPA2: involved in, ISS

telomere maintenance in response to DNA damage (biological process, GO:0043247)
- NBN: involved in, ISS

telomere maintenance via telomerase (biological process, GO:0007004)
- NHP2: involved in, ISS

telomere maintenance via telomere lengthening (biological process, GO:0010833)
- ZBTB48: involved in, ISS

temperature homeostasis (biological process, GO:0001659)
- NAPEPLD: involved in, ISS

termination of RNA polymerase II transcription (biological process, GO:0006369)
- XRN2 (5'-3' exoribonuclease 2): involved in, ISS

termination of mitochondrial transcription (biological process, GO:0006393)
- MTERF1: involved in, ISS

testosterone biosynthetic process (biological process, GO:0061370)
- AKR1C3: involved in, ISS

tetrahydrofolate interconversion (biological process, GO:0035999)
- MTHFD1: involved in, ISS

tetrahydrofolate metabolic process (biological process, GO:0046653)
- SHMT1: involved in, ISS

thiamine metabolic process (biological process, GO:0006772)
- ACP3: involved in, ISS

thiamine pyrophosphate transmembrane transport (biological process, GO:0030974)
- SLC25A19: involved in, ISS

thiamine transmembrane transport (biological process, GO:0071934)
- SLC22A2: involved in, ISS

thymine catabolic process (biological process, GO:0006210)
- DPYD (Dihydropyrimidine dehydrogenase [NADP(+)]): involved in, ISS

thymus development (biological process, GO:0048538)
- RIPK3: involved in, ISS
- FADD: involved in, ISS

thyroid gland development (biological process, GO:0030878)
- PAX8: involved in, ISS

thyroid hormone generation (biological process, GO:0006590)
- CPQ: involved in, ISS

thyroid hormone metabolic process (biological process, GO:0042403)
- IYD (Iodotyrosine deiodinase 1): involved in, ISS

thyroid hormone transport (biological process, GO:0070327)
- SLC7A8: involved in, ISS

tissue regeneration (biological process, GO:0042246)
- CPQ: involved in, ISS

trans-Golgi network membrane organization (biological process, GO:0098629)
- ATP2C1: involved in, ISS

transcription by RNA polymerase II (biological process, GO:0006366)
- POLR2E (DNA-directed RNA polymerases I, II, and III subunit RPABC1): involved in, ISS
- POLR2F (DNA-directed RNA polymerases I, II, and III subunit RPABC2): involved in, ISS
- GTF2B: involved in, ISS
- ERCC3: involved in, ISS

transcription elongation by RNA polymerase II (biological process, GO:0006368)
- PAF1: involved in, ISS
- RTF1: involved in, ISS
- LEO1: involved in, ISS

transcription elongation-coupled chromatin remodeling (biological process, GO:0140673)
- SART3: involved in, ISS

transcription initiation at RNA polymerase I promoter (biological process, GO:0006361)
- RRN3 (RNA polymerase I-specific transcription initiation factor RRN3): involved in, ISS

transcription initiation at RNA polymerase II promoter (biological process, GO:0006367)
- GTF2B: involved in, ISS

transcription initiation-coupled chromatin remodeling (biological process, GO:0045815)
- BRD7: involved in, ISS
- VPS72 (Vacuolar protein sorting-associated protein 72 homolog): involved in, ISS

transcription-coupled nucleotide-excision repair (biological process, GO:0006283)
- ERCC3: involved in, ISS

transcriptional start site selection at RNA polymerase II promoter (biological process, GO:0001174)
- GTF2B: involved in, ISS

transepithelial ammonium transport (biological process, GO:0070634)
- RHCG: involved in, ISS

transepithelial water transport (biological process, GO:0035377)
- CFTR: involved in, ISS
- AQP1: involved in, ISS

transferrin transport (biological process, GO:0033572)
- TFRC: involved in, ISS

transforming growth factor beta receptor signaling pathway (biological process, GO:0007179)
- LRRC32: involved in, ISS
- TGFB2: involved in, ISS
- SMAD2: involved in, ISS
- TGFB3: involved in, ISS
- TGFBR1: involved in, ISS
- TGFB1: involved in, ISS

translational elongation (biological process, GO:0006414)
- EEF1A1: involved in, ISS
- EEF2 (Elongation factor 2): involved in, ISS

translational initiation (biological process, GO:0006413)
- EIF3D: involved in, ISS
- EIF3I (Eukaryotic translation initiation factor 3 subunit I): involved in, ISS
- EIF3E: involved in, ISS
- EIF3C (Eukaryotic translation initiation factor 3 subunit C): involved in, ISS

translesion synthesis (biological process, GO:0019985)
- REV1: involved in, ISS

transmembrane transport (biological process, GO:0055085)
- SLC22A6: involved in, ISS
- SLC47A1: involved in, ISS
- SLC39A14: involved in, ISS
- SLC47A2 (Multidrug and toxin extrusion protein 2): involved in, ISS

transposable element silencing (biological process, GO:0010526)
- ASZ1: involved in, ISS

tricarboxylic acid cycle (biological process, GO:0006099)
- OGDHL: involved in, ISS

tricellular tight junction assembly (biological process, GO:1904274)
- ILDR1: involved in, ISS

triglyceride biosynthetic process (biological process, GO:0019432)
- GPAT4: involved in, ISS

triglyceride metabolic process (biological process, GO:0006641)
- PLAAT3: involved in, ISS

trophoblast giant cell differentiation (biological process, GO:0060707)
- PLK4: involved in, ISS

tube formation (biological process, GO:0035148)
- ITGB1BP1: involved in, ISS

tubulin deacetylation (biological process, GO:0090042)
- SIRT2: involved in, ISS

tumor necrosis factor-mediated signaling pathway (biological process, GO:0033209)
- DKFZp459D206: involved in, ISS

type 2 mitophagy (biological process, GO:0061734)
- TIMM23 (Mitochondrial import inner membrane translocase subunit Tim23): involved in, ISS

type B pancreatic cell development (biological process, GO:0003323)
- CDH2: involved in, ISS

type B pancreatic cell proliferation (biological process, GO:0044342)
- BTBD10: involved in, ISS

type II interferon-mediated signaling pathway (biological process, GO:0060333)
- DKFZp459D206: involved in, ISS

ubiquinone biosynthetic process (biological process, GO:0006744)
- COQ5 (2-methoxy-6-polyprenyl-1,4-benzoquinol methylase, mitochondrial): involved in, ISS

ubiquinone metabolic process (biological process, GO:0006743)
- NQO1: involved in, ISS

ubiquitin-dependent protein catabolic process (biological process, GO:0006511)
- KEAP1: involved in, ISS
- RNF146: involved in, ISS
- RNF8: involved in, ISS
- PSMF1: involved in, ISS
- RNF34: involved in, ISS
- KLHL3: involved in, ISS
- PSMC2 (26S proteasome regulatory subunit 7): involved in, ISS
- CHFR: involved in, ISS
- DDB1: involved in, ISS

uracil catabolic process (biological process, GO:0006212)
- DPYD: involved in, ISS

urate transport (biological process, GO:0015747)
- SLC2A9: involved in, ISS

vascular associated smooth muscle contraction (biological process, GO:0014829)
- MYL9 (Myosin regulatory light polypeptide 9): involved in, ISS

vascular endothelial growth factor receptor-2 signaling pathway (biological process, GO:0036324)
- SLC31A1: involved in, ISS

vasculogenesis (biological process, GO:0001570)
- DKFZp469B2218: involved in, ISS

ventricular cardiac muscle cell differentiation (biological process, GO:0055012)
- MEF2C: involved in, ISS

very long-chain fatty acid beta-oxidation (biological process, GO:0140493)
- ACOX1: involved in, ISS

very long-chain fatty acid biosynthetic process (biological process, GO:0042761)
- ELOVL5: involved in, ISS
- HACD2: involved in, ISS
- HACD3: involved in, ISS

very long-chain fatty acid metabolic process (biological process, GO:0000038)
- DKFZp469M2229: involved in, ISS

vesicle fusion (biological process, GO:0006906)
- VAMP7: involved in, ISS PMID:10888671
- CAV2: involved in, ISS PMID:12743374

vesicle-mediated transport (biological process, GO:0016192)
- VAMP7: involved in, ISS PMID:10888671
- ZFYVE27: involved in, ISS
- TBC1D23: involved in, ISS
- KIF5A: involved in, ISS
- RAB10: involved in, ISS

viral transcription (biological process, GO:0019083)
- GTF2B: involved in, ISS

visual learning (biological process, GO:0008542)
- TAFA2: involved in, ISS

vitamin E metabolic process (biological process, GO:0042360)
- DKFZp469M2229: involved in, ISS
- NQO1: involved in, ISS

vitamin K metabolic process (biological process, GO:0042373)
- CBR1 (Carbonyl reductase [NADPH] 1): involved in, ISS
- NQO1: involved in, ISS

water transport (biological process, GO:0006833)
- AQP1: involved in, ISS

wax biosynthetic process (biological process, GO:0010025)
- FAR1: involved in, ISS

wobble position ribose methylation (biological process, GO:0002130)
- WDR6 (tRNA (34-2'-O)-methyltransferase regulator WDR6): involved in, ISS

wound healing (biological process, GO:0042060)
- Q5R9Q8: involved in, ISS
- ALOX15: involved in, ISS

wound healing, spreading of cells (biological process, GO:0044319)
- RHOC: involved in, ISS
- RHOA: involved in, ISS

xanthophyll catabolic process (biological process, GO:0016124)
- BCO2: involved in, ISS

xenobiotic catabolic process (biological process, GO:0042178)
- CRYZ (Zeta-crystallin): involved in, ISS

xenobiotic detoxification by transmembrane export across the plasma membrane (biological process, GO:1990961)
- SLC47A1: involved in, ISS

xenobiotic metabolic process (biological process, GO:0006805)
- CBR1: involved in, ISS
- DKFZp469M2229: involved in, ISS
- RORC: involved in, ISS

xenobiotic transport (biological process, GO:0042908)
- SLC31A1: involved in, ISS

xenophagy (biological process, GO:0098792)
- CALCOCO2: involved in, ISS

xylulose metabolic process (biological process, GO:0005997)
- XYLB (Xylulose kinase): involved in, ISS

zeaxanthin catabolic process (biological process, GO:1901826)
- BCO2: involved in, ISS

zinc ion import across plasma membrane (biological process, GO:0071578)
- SLC39A14: involved in, ISS
- SLC39A6: involved in, ISS

zinc ion transmembrane transport (biological process, GO:0071577)
- SLC39A14: involved in, ISS PMID:15642354
- SLC39A9: involved in, ISS
- SLC39A6: involved in, ISS
- SLC30A3 (Probable proton-coupled zinc antiporter SLC30A3): involved in, ISS

zinc ion transport (biological process, GO:0006829)
- SLC30A9: involved in, ISS
- SLC39A13: involved in, ISS

zymogen activation (biological process, GO:0031638)
- C1R: involved in, ISS

1-alkyl-2-acetylglycerophosphocholine esterase complex (cellular component, GO:0008247)
- PAFAH1B3 (Platelet-activating factor acetylhydrolase IB subunit alpha1): part of, ISS
- PAFAH1B2: part of, ISS
- PAFAH1B1: part of, ISS

2-(3-amino-3-carboxypropyl)histidine synthase complex (cellular component, GO:0120513)
- DPH2: part of, ISS

3M complex (cellular component, GO:1990393)
- CUL7: part of, ISS

AMPA glutamate receptor complex (cellular component, GO:0032281)
- CACNG3: part of, ISS
- GRIA2: part of, ISS

AP-2 adaptor complex (cellular component, GO:0030122)
- SGIP1: part of, ISS

ASAP complex (cellular component, GO:0061574)
- RNPS1: part of, ISS
- SAP18: part of, ISS

Arp2/3 protein complex (cellular component, GO:0005885)
- ACTR3: part of, ISS
- ARPC2 (Actin-related protein 2/3 complex subunit 2): part of, ISS
- ACTR2: part of, ISS
- ARPC5 (Actin-related protein 2/3 complex subunit 5): part of, ISS

Atg1/ULK1 kinase complex (cellular component, GO:1990316)
- SESN2: part of, ISS

Atg12-Atg5-Atg16 complex (cellular component, GO:0034274)
- ATG16L1: part of, ISS

BAT3 complex (cellular component, GO:0071818)
- UBL4A: part of, ISS

BLOC-1 complex (cellular component, GO:0031083)
- SNAP25 (Synaptosomal-associated protein 25): colocalizes with, ISS
- BLOC1S1: part of, ISS
- STX12: colocalizes with, ISS

BORC complex (cellular component, GO:0099078)
- BLOC1S1: part of, ISS
- BORCS7 (BLOC-1-related complex subunit 7): part of, ISS

BRCA1-A complex (cellular component, GO:0070531)
- BRCC3: part of, ISS
- BABAM2: part of, ISS
- BABAM1: part of, ISS

BRISC complex (cellular component, GO:0070552)
- BRCC3: part of, ISS
- BABAM2: part of, ISS
- BABAM1: part of, ISS

CAF-1 complex (cellular component, GO:0033186)
- RBBP4: part of, ISS

CCR4-NOT complex (cellular component, GO:0030014)
- CNOT9: part of, ISS
- PATL1: colocalizes with, ISS

CMG complex (cellular component, GO:0071162)
- MCM3 (DNA replication licensing factor MCM3): part of, ISS
- GINS3 (DNA replication complex GINS protein PSF3): part of, ISS

COG complex (cellular component, GO:0017119)
- DKFZp469B0824: part of, ISS

COP9 signalosome (cellular component, GO:0008180)
- GRB2 (Growth factor receptor-bound protein 2): part of, ISS

COPI vesicle coat (cellular component, GO:0030126)
- COPZ1: part of, ISS

COPI-coated vesicle (cellular component, GO:0030137)
- TMED10: located in, ISS

COPI-coated vesicle membrane (cellular component, GO:0030663)
- VMA12: located in, ISS

COPII vesicle coat (cellular component, GO:0030127)
- SEC31A (Protein transport protein Sec31A): part of, ISS
- SAR1A: is active in, ISS
- SEC23A: part of, ISS

COPII-coated ER to Golgi transport vesicle (cellular component, GO:0030134)
- SEC31A: located in, ISS

CRD-mediated mRNA stability complex (cellular component, GO:0070937)
- DHX9: part of, ISS

Cajal body (cellular component, GO:0015030)
- SART3: located in, ISS
- SMN1: located in, ISS

Cdc73/Paf1 complex (cellular component, GO:0016593)
- PAF1: part of, ISS
- RTF1: part of, ISS
- LEO1: part of, ISS

Cul2-RING ubiquitin ligase complex (cellular component, GO:0031462)
- ZER1: part of, ISS

Cul3-RING ubiquitin ligase complex (cellular component, GO:0031463)
- LZTR1: part of, ISS
- KEAP1: part of, ISS
- KLHL20: part of, ISS
- TNFAIP1: part of, ISS
- KLHL3: part of, ISS
- SPOP: part of, ISS

Cul4-RING E3 ubiquitin ligase complex (cellular component, GO:0080008)
- DCAF6 (DDB1- and CUL4-associated factor 6): part of, ISS
- DCAF13: part of, ISS
- DCAF11 (DDB1- and CUL4-associated factor 11): part of, ISS
- DDA1: part of, ISS
- DCAF8 (DDB1- and CUL4-associated factor 8): part of, ISS
- DDB1: part of, ISS

Cul4A-RING E3 ubiquitin ligase complex (cellular component, GO:0031464)
- CRBN: part of, ISS
- DDB1: part of, ISS

Cul4B-RING E3 ubiquitin ligase complex (cellular component, GO:0031465)
- DDB1: part of, ISS

Cul5-RING ubiquitin ligase complex (cellular component, GO:0031466)
- ASB7: part of, ISS
- CUL5: part of, ISS
- ASB11: part of, ISS
- PCMTD1: part of, ISS

Cul7-RING ubiquitin ligase complex (cellular component, GO:0031467)
- SKP1: part of, ISS
- CUL7: part of, ISS

DBIRD complex (cellular component, GO:0044609)
- CCAR2: part of, ISS
- ZNF326: part of, ISS

DNA replication factor A complex (cellular component, GO:0005662)
- BCAS2: colocalizes with, ISS
- RPA1: part of, ISS
- RPA2: part of, ISS

DNA-dependent protein kinase-DNA ligase 4 complex (cellular component, GO:0005958)
- LIG4: part of, ISS

DSIF complex (cellular component, GO:0032044)
- SUPT4H1 (Transcription elongation factor SPT4): part of, ISS
- SUPT5H (Transcription elongation factor SPT5): part of, ISS

Dom34-Hbs1 complex (cellular component, GO:1990533)
- HBS1L: part of, ISS
- PELO: part of, ISS

EARP complex (cellular component, GO:1990745)
- VPS53: part of, ISS
- EIPR1: colocalizes with, ISS

EMC complex (cellular component, GO:0072546)
- EMC4: part of, ISS
- EMC1: part of, ISS
- EMC3: part of, ISS
- MMGT1: part of, ISS
- EMC2: part of, ISS

ESC/E(Z) complex (cellular component, GO:0035098)
- EZH1 (Histone-lysine N-methyltransferase EZH1): part of, ISS
- RBBP4: part of, ISS
- RBBP7: part of, ISS
- MTF2: colocalizes with, ISS

ESCRT I complex (cellular component, GO:0000813)
- VPS37C (Vacuolar protein sorting-associated protein 37C): part of, ISS

ESCRT III complex (cellular component, GO:0000815)
- CHMP7: part of, ISS

FANCM-MHF complex (cellular component, GO:0071821)
- CENPX: part of, ISS

FAR/SIP/STRIPAK complex (cellular component, GO:0090443)
- STRIP1: part of, ISS
- MOB4: part of, ISS
- SIKE1: part of, ISS
- CTTNBP2NL (CTTNBP2 N-terminal-like protein): part of, ISS
- CTTNBP2 (Cortactin-binding protein 2): part of, ISS

FHF complex (cellular component, GO:0070695)
- AKTIP: part of, ISS
- FHIP1B: part of, ISS

Fanconi anaemia nuclear complex (cellular component, GO:0043240)
- CENPX: part of, ISS

GABA-A receptor complex (cellular component, GO:1902711)
- GABRA2: part of, ISS
- GABRG2: part of, ISS
- GABRA1: part of, ISS

GAIT complex (cellular component, GO:0097452)
- GAPDH: part of, ISS
- RPL13A: part of, ISS

GARP complex (cellular component, GO:0000938)
- EIPR1: colocalizes with, ISS

GATOR2 complex (cellular component, GO:0061700)
- MIOS: part of, ISS
- CASTOR1: colocalizes with, ISS
- SEH1L: part of, ISS

GET complex (cellular component, GO:0043529)
- GET1: part of, ISS

GPI-anchor transamidase complex (cellular component, GO:0042765)
- PIGK: part of, ISS

Gemini of Cajal bodies (cellular component, GO:0097504)
- SMN1: located in, ISS
